LOXL1 (Homo sapiens): relations recorded in curated interaction databases

LOXL1 interacts with A2M (IntAct/BioGRID) [PMID 28514442, 33961781]; ATXN1 (IntAct/BioGRID) [PMID 23275563]; BCHE (IntAct/BioGRID) [PMID 28514442, 33961781]; CCL3 (BioGRID) [PMID 33961781]; CD160 (BioGRID) [PMID 33961781]; CUL2 (IntAct/BioGRID) [PMID 21145461]; ELN (HPRD) [PMID 16251195]; FBLN5 (IntAct/BioGRID/HPRD) [PMID 14745449, 19570982]; GATAD2B (IntAct) [PMID 25118846]; KCNIP1 (BioGRID) [PMID 33961781]; KLHDC10 (BioGRID) [PMID 33961781]; MFAP4 (BioGRID) [PMID 33961781]; MYCN (BioGRID) [PMID 35013218]; NUDCD1 (IntAct) [PMID 29021621]; SOX2 (BioGRID) [PMID 34732716]; TFAP2A (IntAct) [PMID 24835590]; TFAP2C (IntAct) [PMID 24835590]; TGOLN2 (BioGRID) [PMID 35696571]; TRIM68 (BioGRID) [PMID 33961781].